chloride transport (GO:0006821)
Homo sapiens, miEAA, GO Annotations indirect mature

microRNAs (467):
hsa-miR-4436b-3p, hsa-miR-5704, hsa-miR-373-5p, hsa-miR-631, hsa-miR-6780b-5p, hsa-miR-3127-5p, hsa-miR-6826-3p, hsa-miR-6501-5p, hsa-miR-378j, hsa-miR-6507-3p, hsa-miR-3926, hsa-miR-221-5p, hsa-miR-6839-3p, hsa-miR-4753-3p, hsa-miR-8072, hsa-miR-519d-5p, hsa-miR-6892-3p, hsa-miR-4713-5p, hsa-miR-1233-3p, hsa-miR-658, hsa-miR-4478, hsa-miR-6883-5p, hsa-miR-329-3p, hsa-miR-6735-5p, hsa-miR-6871-3p,
hsa-miR-1302, hsa-miR-6876-5p, hsa-miR-6879-5p, hsa-miR-6848-3p, hsa-miR-2276-5p, hsa-miR-3941, hsa-miR-1915-3p, hsa-miR-4659b-3p, hsa-miR-1287-5p, hsa-miR-6796-5p, hsa-miR-1306-5p, hsa-miR-5707, hsa-miR-106b-3p, hsa-miR-155-5p, hsa-miR-6793-5p, hsa-miR-129-5p, hsa-miR-144-3p, hsa-miR-4282, hsa-miR-7-1-3p, hsa-miR-4744, hsa-miR-6895-3p, hsa-miR-372-5p, hsa-miR-4756-5p, hsa-miR-6865-5p, hsa-miR-1295b-3p,
hsa-miR-8055, hsa-miR-6816-5p, hsa-miR-3165, hsa-miR-3614-3p, hsa-miR-4269, hsa-miR-93-5p, hsa-miR-106a-5p, hsa-miR-3178, hsa-miR-432-5p, hsa-miR-6727-3p, hsa-miR-19b-3p, hsa-miR-802, hsa-miR-548o-3p, hsa-miR-129-1-3p, hsa-miR-578, hsa-miR-6764-5p, hsa-miR-4764-3p, hsa-miR-3135b, hsa-miR-3652, hsa-miR-6072, hsa-miR-504-3p, hsa-miR-4763-3p, hsa-miR-607, hsa-miR-1976, hsa-miR-519c-3p,
hsa-miR-455-3p, hsa-miR-3929, hsa-miR-192-5p, hsa-miR-4524b-3p, hsa-miR-203b-3p, hsa-miR-4772-5p, hsa-miR-6843-3p, hsa-miR-374a-5p, hsa-miR-4509, hsa-miR-4290, hsa-miR-302b-5p, hsa-let-7a-5p, hsa-miR-4784, hsa-miR-3150b-3p, hsa-miR-4433b-5p, hsa-miR-5680, hsa-miR-3662, hsa-miR-378a-5p, hsa-miR-660-3p, hsa-miR-4770, hsa-miR-409-3p, hsa-miR-6759-5p, hsa-miR-4776-5p, hsa-miR-4685-5p, hsa-miR-4659a-3p,
hsa-miR-4271, hsa-miR-6812-3p, hsa-miR-139-5p, hsa-miR-3175, hsa-miR-7977, hsa-miR-6722-3p, hsa-miR-7853-5p, hsa-miR-6779-3p, hsa-miR-4529-3p, hsa-miR-6815-5p, hsa-miR-4535, hsa-miR-20a-5p, hsa-miR-5004-3p, hsa-miR-6765-3p, hsa-miR-124-3p, hsa-miR-7843-5p, hsa-miR-656-3p, hsa-miR-3686, hsa-miR-8073, hsa-miR-1277-5p, hsa-miR-3120-5p, hsa-miR-511-5p, hsa-miR-6867-3p, hsa-miR-3915, hsa-miR-6747-3p,
hsa-miR-190a-3p, hsa-miR-876-5p, hsa-miR-1295a, hsa-miR-4691-3p, hsa-miR-6849-3p, hsa-miR-4722-5p, hsa-miR-3960, hsa-miR-3202, hsa-miR-3179, hsa-miR-588, hsa-miR-130a-3p, hsa-miR-4652-3p, hsa-miR-4529-5p, hsa-miR-6715b-5p, hsa-miR-21-5p, hsa-miR-4520-2-3p, hsa-miR-302d-5p, hsa-miR-150-5p, hsa-miR-2114-3p, hsa-miR-6758-5p, hsa-miR-6808-5p, hsa-miR-940, hsa-miR-6875-3p, hsa-miR-3125, hsa-miR-4420,
hsa-miR-6891-3p, hsa-miR-4689, hsa-miR-6859-5p, hsa-miR-4723-5p, hsa-miR-6868-5p, hsa-miR-221-3p, hsa-miR-6785-5p, hsa-miR-6853-5p, hsa-miR-3928-3p, hsa-miR-3918, hsa-miR-449b-5p, hsa-miR-4728-5p, hsa-miR-574-5p, hsa-miR-519b-3p, hsa-miR-4635, hsa-miR-6783-3p, hsa-miR-6781-5p, hsa-miR-6754-3p, hsa-miR-1323, hsa-miR-3916, hsa-miR-6856-5p, hsa-miR-629-3p, hsa-miR-4765, hsa-miR-143-5p, hsa-miR-8071,
hsa-miR-4747-5p, hsa-miR-4799-5p, hsa-miR-218-5p, hsa-miR-4644, hsa-miR-665, hsa-miR-92a-3p, hsa-miR-7111-5p, hsa-miR-142-3p, hsa-miR-3622a-3p, hsa-miR-3661, hsa-miR-577, hsa-miR-410-3p, hsa-miR-1290, hsa-miR-8077, hsa-miR-4739, hsa-miR-10a-5p, hsa-miR-6749-3p, hsa-miR-580-3p, hsa-miR-3167, hsa-miR-593-3p, hsa-miR-362-3p, hsa-miR-532-3p, hsa-miR-3622b-3p, hsa-miR-6771-5p, hsa-miR-1236-5p,
hsa-miR-186-3p, hsa-miR-3156-3p, hsa-miR-4435, hsa-miR-1910-5p, hsa-miR-519e-5p, hsa-miR-5579-3p, hsa-miR-7158-3p, hsa-miR-4488, hsa-miR-4717-5p, hsa-miR-193b-5p, hsa-miR-3156-5p, hsa-miR-1-3p, hsa-miR-4430, hsa-miR-4467, hsa-miR-185-5p, hsa-miR-181b-3p, hsa-miR-6888-5p, hsa-miR-1260b, hsa-miR-5692a, hsa-miR-106a-3p, hsa-miR-6821-3p, hsa-miR-6887-3p, hsa-miR-3663-5p, hsa-miR-654-5p, hsa-miR-541-3p,
hsa-miR-9-5p, hsa-miR-6802-3p, hsa-miR-6837-3p, hsa-miR-30a-5p, hsa-miR-449a, hsa-miR-1909-3p, hsa-miR-4307, hsa-miR-520f-5p, hsa-miR-4632-5p, hsa-miR-6837-5p, hsa-miR-302f, hsa-miR-182-5p, hsa-miR-4298, hsa-miR-335-3p, hsa-miR-561-3p, hsa-miR-500b-3p, hsa-miR-26b-3p, hsa-miR-335-5p, hsa-miR-619-5p, hsa-miR-485-5p, hsa-miR-186-5p, hsa-miR-4663, hsa-miR-2110, hsa-miR-6852-5p, hsa-miR-3909,
hsa-miR-6778-3p, hsa-miR-642a-5p, hsa-miR-939-3p, hsa-miR-1237-5p, hsa-miR-10a-3p, hsa-miR-7111-3p, hsa-miR-34c-5p, hsa-miR-4265, hsa-miR-339-5p, hsa-miR-744-3p, hsa-miR-6839-5p, hsa-miR-6790-3p, hsa-miR-106b-5p, hsa-miR-381-3p, hsa-miR-5698, hsa-miR-548ah-5p, hsa-miR-3908, hsa-miR-4454, hsa-miR-122-5p, hsa-miR-6807-5p, hsa-miR-4667-3p, hsa-miR-371a-5p, hsa-miR-15a-3p, hsa-miR-25-3p, hsa-miR-4428,
hsa-miR-149-3p, hsa-miR-371b-5p, hsa-miR-1266-3p, hsa-miR-181b-2-3p, hsa-miR-3122, hsa-miR-3612, hsa-miR-4514, hsa-miR-6845-3p, hsa-miR-711, hsa-miR-4455, hsa-miR-6078, hsa-miR-495-3p, hsa-miR-3913-5p, hsa-miR-1224-3p, hsa-miR-367-5p, hsa-miR-4716-5p, hsa-miR-2355-5p, hsa-miR-3187-3p, hsa-miR-3671, hsa-miR-6873-3p, hsa-miR-1207-5p, hsa-miR-6865-3p, hsa-miR-6769b-3p, hsa-miR-6088, hsa-miR-4480,
hsa-miR-3609, hsa-miR-5194, hsa-miR-3665, hsa-miR-6131, hsa-miR-6838-3p, hsa-miR-877-3p, hsa-miR-6867-5p, hsa-miR-515-5p, hsa-miR-6823-3p, hsa-miR-6786-5p, hsa-miR-519a-3p, hsa-miR-548au-3p, hsa-miR-4796-3p, hsa-miR-4687-5p, hsa-miR-6895-5p, hsa-miR-628-5p, hsa-miR-3620-3p, hsa-miR-34a-5p, hsa-miR-891a-3p, hsa-miR-26b-5p, hsa-miR-129-2-3p, hsa-miR-6742-3p, hsa-miR-4725-3p, hsa-miR-4296, hsa-miR-6748-3p,
hsa-miR-4716-3p, hsa-miR-183-3p, hsa-miR-4476, hsa-miR-3180, hsa-miR-105-5p, hsa-miR-7850-5p, hsa-miR-1296-5p, hsa-miR-4697-5p, hsa-miR-629-5p, hsa-miR-3163, hsa-miR-6783-5p, hsa-miR-3133, hsa-miR-7160-5p, hsa-miR-4723-3p, hsa-miR-301b-3p, hsa-miR-193b-3p, hsa-miR-6880-5p, hsa-miR-17-5p, hsa-miR-1224-5p, hsa-miR-3182, hsa-miR-4701-5p, hsa-miR-10b-5p, hsa-miR-493-3p, hsa-miR-6501-3p, hsa-miR-615-3p,
hsa-miR-454-3p, hsa-miR-33a-3p, hsa-miR-130b-3p, hsa-miR-483-3p, hsa-miR-3672, hsa-miR-650, hsa-miR-4322, hsa-miR-4251, hsa-miR-1321, hsa-miR-3675-3p, hsa-miR-6506-5p, hsa-miR-1827, hsa-miR-3914, hsa-miR-7515, hsa-miR-6818-3p, hsa-miR-15b-5p, hsa-miR-130b-5p, hsa-miR-3180-3p, hsa-miR-26a-5p, hsa-miR-143-3p, hsa-miR-1182, hsa-miR-3613-3p, hsa-miR-136-5p, hsa-miR-6858-5p, hsa-miR-1236-3p,
hsa-miR-3691-3p, hsa-miR-6731-5p, hsa-miR-3196, hsa-miR-508-5p, hsa-miR-5193, hsa-miR-3666, hsa-miR-4423-5p, hsa-miR-7-2-3p, hsa-miR-548c-3p, hsa-miR-545-5p, hsa-miR-6864-3p, hsa-miR-4756-3p, hsa-miR-378c, hsa-miR-1252-3p, hsa-miR-4640-3p, hsa-miR-5196-5p, hsa-miR-4742-5p, hsa-miR-1914-3p, hsa-miR-4755-3p, hsa-miR-526b-5p, hsa-miR-4646-3p, hsa-miR-219b-3p, hsa-miR-25-5p, hsa-miR-539-5p, hsa-miR-4301,
hsa-miR-4306, hsa-miR-19a-3p, hsa-miR-603, hsa-miR-1343-3p, hsa-miR-6870-5p, hsa-miR-20b-5p, hsa-miR-6817-3p, hsa-miR-6794-5p, hsa-miR-6852-3p, hsa-miR-484, hsa-miR-6830-3p, hsa-miR-4295, hsa-miR-4743-3p, hsa-miR-548s, hsa-miR-8085, hsa-miR-4781-3p, hsa-miR-7106-5p, hsa-miR-32-5p, hsa-miR-765, hsa-miR-4468, hsa-miR-526b-3p, hsa-miR-301a-3p, hsa-miR-4279, hsa-miR-383-5p, hsa-miR-6748-5p,
hsa-miR-6800-3p, hsa-miR-1237-3p, hsa-miR-3978, hsa-miR-670-3p, hsa-miR-8485, hsa-miR-3190-5p, hsa-miR-6805-5p, hsa-miR-6738-5p, hsa-miR-6888-3p, hsa-miR-431-5p, hsa-miR-6746-5p, hsa-miR-1267, hsa-miR-3942-3p, hsa-miR-1247-3p, hsa-miR-618, hsa-miR-6515-3p, hsa-miR-197-3p, hsa-miR-4722-3p, hsa-miR-564, hsa-miR-1272, hsa-miR-1282, hsa-miR-5688, hsa-miR-5011-5p, hsa-miR-519d-3p, hsa-miR-3065-3p,
hsa-miR-616-5p, hsa-miR-6893-5p, hsa-miR-101-3p, hsa-miR-6499-3p, hsa-miR-4469, hsa-miR-3183, hsa-miR-412-3p, hsa-miR-4524a-3p, hsa-miR-6884-5p, hsa-miR-5089-5p, hsa-miR-6846-3p, hsa-miR-4264, hsa-miR-4649-3p, hsa-miR-5695, hsa-miR-7110-3p, hsa-miR-1244, hsa-miR-4692
